Set: hsa-miR-2276
Species: Homo sapiens
Database: Harmonizome dataset TargetScan Predicted Conserved microRNA Targets
Link: http://www.targetscan.org/cgi-bin/targetscan/vert_70/targetscan.cgi?mirg=hsa-miR-2276
Set type: microRNA
Association: target gene-microRNA associations predicted using conserved miRNA seed sequences
Measurement: association by computational motif search

Genes (309):
ARHGAP20, GAREM2, CMTR1, FGD4, OTX2, ORC4, POU2F2, APPBP2, TNIP1, RPE65, TAFA4, NECAP1, NTM, BNC1, NEK9, AHCYL1, TRIP12, MCMBP, SYK, BHLHE22, SLC26A4, NEFL, PCK2, PRKD1, CAB39L,
PPP2R3A, WNT4, MEOX2, SCAMP1, ENDOD1, EIF4E3, TASOR, DST, TM2D2, RNF169, MEGF10, ZNF180, WASF3, UBALD1, DNAJC6, NDFIP1, PLA2G4F, UNK, MAPK4, FAM193A, MYCBP2, DDX3X, CDK13, GPBP1, MATR3,
BRAP, EFHD2, HNRNPR, CERCAM, CREBBP, ABHD14B, MEF2A, RNF111, TMEM87A, KLF3, VEZT, NREP, MAGI3, VCPIP1, NKRF, DCAF7, TBC1D1, DENND2B, JPH4, MEF2C, SLC6A6, DBNDD2, MACF1, ATP2A3, VAT1,
CLLU1, ADGRL2, JAKMIP3, SFRP4, SRPK2, UBFD1, BMP1, ETV6, SLTM, TSC1, RAB31, QTMAN, CDX1, SF3B3, GOLGA7B, MAP4K4, ZFYVE26, PDRG1, TCEANC2, RAB18, GPBP1L1, SRP19, ZSWIM5, HNRNPDL, BACH2,
GNA12, LSM12, ZMYM2, HNRNPA3, AK4, ATXN2, CYP26B1, CLCF1, YY1, MAFB, KCNJ2, LSM14A, TULP4, PALM2AKAP2, ARHGAP19, NOTCH2, FRMD4A, EPHA2, RXRB, PDPK1, ATXN1, EYA3, KIRREL3, IGSF8, COL5A1,
SET, SLC31A1, SYNCRIP, SGK1, APLP2, RC3H1, PRPS1, UNC119, ANKRD52, GLCE, RAP1GAP2, ATXN7L1, SOCS7, FAM117A, PSMA2, PACSIN1, FOXP1, CCNL1, PCGF5, GSK3B, AAK1, XYLT1, ANKRD13A, BAHD1, TCF12,
MINAR1, ZNRF2, NOVA1, NCMAP, TENT2, IER5L, CAP2, AKAP3, GUCD1, CPEB3, STMN2, AGFG1, WSCD1, TXLNG, SUFU, SP8, GPR153, GABRP, FUBP1, CDC14B, ZIC1, ELAVL2, ZFPM2, DLG3, OGT,
GJC1, TSHZ3, MAP4, ANKRD17, MPRIP, INHBB, ATP11A, EPS15L1, GID4, ZDHHC3, EEA1, E2F4, GAB2, AMMECR1, SNCA, NEUROD4, TEAD1, LARP4, SURF4, DLGAP1, USP12, CBFA2T3, PRKAB2, XPR1, NRF1,
MAP3K3, XIAP, CYB561D1, LARP4B, SRSF2, RIPOR2, NDUFAF5, CNNM2, ATXN3, HTR3D, RBMS1, DENND6A, SUSD6, ZNF282, SMARCA5, RAP2C, ARK2C, EPB41L1, DOLPP1, PUS7, EPN2, USP38, LRRC41, CALML4, MAPRE1,
OSBPL7, KCNE1, CPEB2, EBF3, WHRN, MAF, AMER2, ZBTB20, COL6A2, FGD6, CDC42EP3, ARL4C, EPHA7, CADPS2, LCLAT1, FBXL5, KSR2, SNTA1, YRDC, ATG2B, CTDSPL2, LHFPL4, STAG2, C16orf90, GRPEL2,
SPTSSB, EGR3, CTNS, ZFAND5, CNBP, DAPK1, ERLIN2, PDE7B, GPM6A, SECISBP2L, ASPNAT, NCOA3, TFRC, ZC3HAV1, ATP2A1, ARL8A, SPCS3, SYS1, PABIR1, HMGB1, SCN2B, CBARP, INO80D, KCNK10, ARFIP2,
RNF8, WWC3, MMP16, IGF2, STRN, C6orf89, FLT4, BRWD3, PCDH17, BCL2L1, LRP8, BCL11B, TRIM25, QKI, DNAJC21, KDM5A, LUZP1, LYRM2, CCND1, COX15, ITPRIPL2, ETS1, MCTP2, TNPO1, ONECUT2,
SAMD8, MTMR3, AKAP13, MTF1, TMEM245, MYLK4, TFAP2B, RRP15, TMOD2
